Gene class: Serine protease inhibitor
Species: Homo sapiens
Database: Human Protein Atlas

Genes (82):
- TFPI (tissue factor pathway inhibitor)
- ITIH1 (inter-alpha-trypsin inhibitor heavy chain 1)
- SERPINA1 (serpin family A member 1)
- SPINK5 (serine peptidase inhibitor Kazal type 5)
- SERPINB3 (serpin family B member 3)
- SLCO1B3 (solute carrier organic anion transporter family member 1B3)
- SPINK7 (serine peptidase inhibitor Kazal type 7)
- WFDC1 (WAP four-disulfide core domain 1)
- SERPINA12 (serpin family A member 12)
- SERPINB8 (serpin family B member 8)
- SERPINB1 (serpin family B member 1)
- ITIH3 (inter-alpha-trypsin inhibitor heavy chain 3)
- WFDC2 (WAP four-disulfide core domain 2)
- SERPINB10 (serpin family B member 10)
- SERPINB9 (serpin family B member 9)
- SPINK1 (serine peptidase inhibitor Kazal type 1)
- RECK (reversion inducing cysteine rich protein with kazal motifs)
- SPINK13 (serine peptidase inhibitor Kazal type 13)
- PEBP1 (phosphatidylethanolamine binding protein 1)
- PI3 (peptidase inhibitor 3)
- WFDC5 (WAP four-disulfide core domain 5)
- EPPIN (epididymal peptidase inhibitor)
- SERPINB12 (serpin family B member 12)
- ITIH4 (inter-alpha-trypsin inhibitor heavy chain 4)
- WFDC10A (WAP four-disulfide core domain 10A)
- SPINK2 (serine peptidase inhibitor Kazal type 2)
- SLPI (secretory leukocyte peptidase inhibitor)
- SERPINA5 (serpin family A member 5)
- SERPINE3 (serpin family E member 3)
- ANOS1 (anosmin 1)
- SERPINB4 (serpin family B member 4)
- HMSD (histocompatibility minor serpin domain containing)
- PZP (PZP alpha-2-macroglobulin like)
- WFIKKN2 (WAP, follistatin/kazal, immunoglobulin, kunitz and netrin domain containing 2)
- APP (amyloid beta precursor protein)
- SPINK4 (serine peptidase inhibitor Kazal type 4)
- WFDC6 (WAP four-disulfide core domain 6)
- CPAMD8 (C3 and PZP like alpha-2-macroglobulin domain containing 8)
- SPINK6 (serine peptidase inhibitor Kazal type 6)
- SERPINE1 (serpin family E member 1)
- SERPINA4 (serpin family A member 4)
- ITIH2 (inter-alpha-trypsin inhibitor heavy chain 2)
- SPINT3 (serine peptidase inhibitor, Kunitz type 3)
- ITIH6 (inter-alpha-trypsin inhibitor heavy chain family member 6)
- WFDC13 (WAP four-disulfide core domain 13)
- A2ML1 (alpha-2-macroglobulin like 1)
- WFDC3 (WAP four-disulfide core domain 3)
- WFDC8 (WAP four-disulfide core domain 8)
- SERPINA3 (serpin family A member 3)
- AMBP (alpha-1-microglobulin/bikunin precursor)
- TFPI2 (tissue factor pathway inhibitor 2)
- SERPINB6 (serpin family B member 6)
- A2M (alpha-2-macroglobulin)
- WFDC12 (WAP four-disulfide core domain 12)
- SERPINB7 (serpin family B member 7)
- SPINK14 (serine peptidase inhibitor Kazal type 14 (putative))
- WFIKKN1 (WAP, follistatin/kazal, immunoglobulin, kunitz and netrin domain containing 1)
- SERPING1 (serpin family G member 1)
- SPINT4 (serine peptidase inhibitor, Kunitz type 4)
- SERPIND1 (serpin family D member 1)
- SERPINI2 (serpin family I member 2)
- SERPINA11 (serpin family A member 11)
- EPPIN-WFDC6 (EPPIN-WFDC6 readthrough)
- SERPINC1 (serpin family C member 1)
- COL7A1 (collagen type VII alpha 1 chain)
- SERPINF2 (serpin family F member 2)
- COL28A1 (collagen type XXVIII alpha 1 chain)
- SERPINB11 (serpin family B member 11)
- SPINK9 (serine peptidase inhibitor Kazal type 9)
- SERPINE2 (serpin family E member 2)
- SPINT2 (serine peptidase inhibitor, Kunitz type 2)
- CD109 (CD109 molecule)
- SPINK8 (serine peptidase inhibitor Kazal type 8 (putative))
- SERPINA9 (serpin family A member 9)
- SERPINB2 (serpin family B member 2)
- SERPINA10 (serpin family A member 10)
- SERPINI1 (serpin family I member 1)
- COL6A3 (collagen type VI alpha 3 chain)
- SERPINB13 (serpin family B member 13)
- SPINT1 (serine peptidase inhibitor, Kunitz type 1)
- PAPLN (papilin, proteoglycan like sulfated glycoprotein)
- APLP2 (amyloid beta precursor like protein 2)
